type 1 melanocortin receptor binding (GO:0070996)
Homo sapiens, miEAA, GO Annotations indirect mature

microRNAs (3):
hsa-miR-21-5p hsa-miR-335-5p hsa-miR-488-3p
